# PD056554

Organism: Homo sapiens
Source: Probes & Drugs

Targets (9):
- ALDH1A1 (aldehyde dehydrogenase 1 family member A1): biochemical pActivity 4.45
- AR (androgen receptor): cellular pActivity 5.06
- CYP3A4 (cytochrome P450 family 3 subfamily A member 4): biochemical pActivity 4.5
- HPGD (15-hydroxyprostaglandin dehydrogenase): biochemical pActivity 4.45
- HSD17B10 (hydroxysteroid 17-beta dehydrogenase 10): biochemical pActivity 4.4
- KDM4E (lysine demethylase 4E): biochemical pActivity 4.55
- MAPT (microtubule associated protein tau): biochemical pActivity 4.35
- RORC (RAR related orphan receptor C): biochemical pActivity 4.85
- TP53 (tumor protein p53): biochemical pActivity 5.05
